microRNA set: GGCUUUC
Species: Gallus gallus
Database: miEAA, miRBase Seed family mature

microRNAs (1):
- gga-miR-1462-5p
